GO term: positive regulation of outer hair cell apoptotic process
Species: Rattus norvegicus
Database: Gene Ontology annotations
Description: Any process that activates or increases the frequency, rate or extent of outer hair cell apoptotic process.
Identifier: GO:1905587
Synonyms: positive regulation of cochlear outer hair cell apoptotic process; up regulation of cochlear outer hair cell apoptotic process; up regulation of outer hair cell apoptotic process; up-regulation of cochlear outer hair cell apoptotic process; up-regulation of outer hair cell apoptotic process; upregulation of cochlear outer hair cell apoptotic process
Parent terms: is a positive regulation of neuron apoptotic process; is a regulation of outer hair cell apoptotic process
Regulates: positively regulates outer hair cell apoptotic process
Aspect: biological process
Evidence codes: ISO sequence orthology

Genes annotated directly (2):
- Tp53 (tumor protein p53): involved in, ISO
- Src (SRC proto-oncogene, non-receptor tyrosine kinase): involved in, ISO
